# autosomal recessive cerebral arteriopathy with subcortical infarcts and leukoencephalopathy 1

Organism: Danio rerio
Source: Alliance of Genome Resources disease annotations
Evidence codes: IEA electronic annotation

A CADASIL characterized by the onset of neurologic symptoms in infancy or early childhood that has material basis in homozygous or compound heterozygous mutations in the NOTCH3 gene on chromosome 19p13.

Associated genes (1):
- notch3 (notch receptor 3): implicated via orthology, IEA based on NOTCH3 (Hsa)

Identifier: DOID:0061227
Synonyms: CARASIL1
Parent terms: is a autosomal recessive disease; is a CADASIL; is a cerebral infarction; is a Leukoencephalopathies
